Organism: Homo sapiens
Source: Harmonizome dataset GO Biological Process Annotations 2025
Set type: biological process
Association: gene-biological process associations from curated gene annotations
Measurement: association by literature curation

Genes (10):
ANKLE2, RCC1, SIRT2, UBE2I, BROX, SPAST, REEP3, BANF1, REEP4, VPS4A

Set: mitotic nuclear membrane organization
Link: http://amigo.geneontology.org/amigo/term/GO:0101024
